Relations of Homo sapiens FOXE1 in MSigDB transcription factor motif sets, through Pathway Commons

FOXE1 has its expression controlled by GTF2A1; GTF2A2; MAZ.